Organism: Rattus norvegicus
Source: Gene Ontology annotations
Aspect: biological process
Evidence codes: IEA electronic annotation; IMP mutant phenotype; ISO sequence orthology; ISS sequence or structural similarity

Genes annotated directly (6):
- Azin1 (antizyme inhibitor 1): involved in, IMP PMID:17667942
- Cep120 (centrosomal protein 120): involved in, IEA; ISO
- Cep295 (centrosomal protein 295): involved in, ISS; ISO
- Npm1 (nucleophosmin 1): acts upstream of or within, ISO
- Poc1a (POC1 centriolar protein A): acts upstream of or within, ISO
- Rock2 (Rho-associated coiled-coil containing protein kinase 2): acts upstream of or within, ISO | involved in, IEA

GO term: positive regulation of centrosome duplication
Any process that increases the frequency, rate or extent of centrosome duplication. Centrosome duplication is the replication of a centrosome, a structure comprised of a pair of centrioles and peri-centriolar material from which a microtubule spindle apparatus is organized.
Identifier: GO:0010825
Parent terms: is a regulation of centrosome duplication; is a positive regulation of cell cycle process
Regulates: positively regulates centrosome duplication
